Organism: Homo sapiens
Source: ChEA3 tissue library, prostate
Content: genes co-expressed with the factor in samples of this tissue

Co-expressed genes (300):
EHBP1L1, SEMA4C, DENND3, DENND2A, ZFYVE26, SH2D3A, ENDOV, ATG14, CLIP2, ACCS, TPCN2, ATG16L2, CNTNAP3B, TIPE1, NCKAP5L, SMG9, DMWD, LENG8, PLEKHM1P1, TRAPPC12, SOX13, STAT2, ZNF469, HDAC7, AP5Z1,
NBPF9, KLC1, SLC22A20P, SFSWAP, TMEM255B, ANXA11, SLC12A4, ZNF7, PGS1, BCAS3, TNS3, TMEM63A, DNHD1, COL4A2, CYTH2, TEP1, RNF207, PRDM11, POGZ, LTO1, STARD9, FRMD4A, GSDMB, SAMD4A, MEF2D,
FCHSD1, AGAP1, LRP1, HINFP, ICOSLG, LY6G5B, TP53BP1, MAP3K12, NFATC4, TYK2, PHLDB1, FMNL3, CUEDC1, GSTO2, DCAF5, NES, L3MBTL1, ABCC10, PRKCA, DPF2, MYO9B, RBM19, ZSWIM8, OBSL1, RTEL1-TNFRSF6B,
AHNAK, SCART1, MOK, ARHGEF1, RP11-568K15.1, RPL39L, PACS1, TRAF5, PARD3, TSKU, HERC4, ANKS3, LTBP3, TRIM56, C2CD3, DGKD, PCSK7, OPA3, UQCC1, GSDMD, SLC8B1, GDPD5, STAG3L5P, ST3GAL2, LRRK1,
AP4S1, SEC31B, NUMB, MAPK8IP3, POU6F1, PLEKHH2, OSBPL7, HIF1AN, SLC37A2, C15orf40, DOCK6, NUTM2D, GAB2, NSUN5P1, ENOSF1, SHANK2, HCAR1, CCDC142, COL4A1, CCDC40, PI4KAP2, IGHMBP2, ACTN1, SLC27A1, KLF12,
SIK3, CHST12, ECHDC2, ACACB, STAT6, LRMDA, PML, PBX1, WWTR1, FLNA, ITPKB, TSSC2, FBXO27, GPATCH8, NFASC, COL6A2, RILPL2, ALDH7A1, ZCCHC24, PTPN14, HMCN1, GOLGA8N, ANKMY1, SLF2, SPEG,
SYMPK, OBSCN, ACSF3, ABCD4, SPTBN1, NUTM2B, LMNA, SVIL, AKNA, MACF1, SNRNP70, POLR2J3, TTLL3, AC004813.1, NADSYN1, RHBDF2, PIGL, SYT2, ASXL1, CDHR5, SZT2, CCDC88B, ELMOD3, RIN3, SLC12A9,
ZNF248, NCOR2, IGFBP4, SH2B3, PEAK1, TTC7B, ABHD12B, CAPS, WNK4, SLC4A8, EP400P1, RASA4, COL6A1, CACNA1C, TMUB2, KANSL3, FBN1, EP400, KCNC4, MDM4, ZNF8, PLEC, TSPOAP1, DENND2B, WASH2P,
HDAC4, EXD3, OGG1, GIGYF1, CEP164, MYO1F, TCF7, PALM, PILRB, TVP23A, UBAP1L, COL27A1, DIP2C-AS1, BNC2, MAST2, ABI2, KSR1, WTIP, LRCH3, RBM6, PPP1R12B, USP36, CDRT4, CCN1, MAP3K14,
IGFBP5, CDK10, GALNT16, RERE, DDX51, SORL1, PPM1F, SMARCC2, TMEM106A, DRC8, WDR27, ZNF439, NUTM2A, SORBS1, SLIT2, DTX3, ACOT11, ZEB1, NEIL1, OSGEP, CFLAR, KANK2, SIRPB1, ZNF594, RBMS2,
WDR59, NAGK, MLLT6, TNRC18, RNF115, FBXL2, PCNX1, PLEKHM1, SMG1P7, NUTM2G, PLEKHG2, ACAP1, DPY19L2P2, APOBEC3G, CEP250, PROSER3, SIK2, CDH11, ACP6, XYLT2, FERMT2, GTF2IRD2, GOLGA2P5, SLC44A3-AS1, NPIPB4,
HHAT, LA16C-431H6.6, CIITA, TFCP2, CERS5, SHFL, THSD4, MICALL2, ZNF333, RP11-10O17.1, CRACR2A, TACC2, AHSA2P, PAK1, ZNF445, ANKLE1, PLA2R1, MAN2C1, EZH1, EXOC7, ATF6B, ADCY6, ZBTB4, ADAM19, GPR173

Transcription factor: ZNF496 (zinc finger protein 496)
